medullary reticular formation development
Gallus gallus, Gene Ontology annotations

The process whose specific outcome is the progression of the medullary reticular formation over time, from its formation to the mature structure. The medullary reticular formation is a series of brain nuclei located in the medulla oblongata.

Identifier: GO:0021723
Parent terms: is a animal gross anatomical part developmental process; part of medulla oblongata development
Aspect: biological process
Evidence codes: IEA electronic annotation

Genes annotated directly (1):
- PHOX2B (paired like homeobox 2b): involved in, IEA
